engulfment of apoptotic cell
Caenorhabditis elegans, Gene Ontology annotations

The removal of the apoptotic cell by phagocytosis, by a neighboring cell or by a phagocyte.

Identifier: GO:0043652
Synonyms: engulfment of apoptotic cell corpse; engulfment of cell corpse
Parent terms: is a phagocytosis, engulfment; part of apoptotic cell clearance
Aspect: biological process
Evidence codes: IBA biological aspect of ancestor; IDA direct assay; IGI genetic interaction; IMP mutant phenotype

Genes annotated directly (12):
- apr-1 (Adenomatous polyposis coli protein;Adenomatous polyposis coli protein-related protein 1): involved in, IMP PMID:20126385
- ced-1 (Cell death abnormality protein 1): involved in, IDA PMID:11163239; IMP PMID:11163239; IDA PMID:15744306; IMP PMID:18351800; 3 more
- ced-10 (Ras-related protein ced-10): involved in, IMP PMID:10707082; IMP PMID:16204220
- ced-12 (Cell death abnormality protein 12): involved in, IMP PMID:11595183; IMP PMID:11703939; IMP PMID:11703940; IMP PMID:14645848
- ced-2 (Cell death abnormality protein 2;SH3 domain-containing protein): involved in, IMP PMID:10707082; IMP PMID:11449278; IMP PMID:1936965; IMP PMID:19402756
- ced-6 (Cell death protein 6): involved in, IMP PMID:9635426
- ced-8 (Cell death abnormality protein 8): involved in, IMP PMID:23845944; IBA
- gsk-3 (Glycogen synthase kinase-3): involved in, IMP PMID:20126385
- lis-1 (Lissencephaly-1 homolog): involved in, IMP PMID:17376425
- mig-2 (Ras-related C3 botulinum toxin substrate 1;Signal recognition particle protein): involved in, IGI with ced-2, ced-5, ced-10, ced-12 PMID:15620647
- mom-5 (Protein mom-5): involved in, IMP PMID:20126385
- psr-1 (Bifunctional arginine demethylase and lysyl-hydroxylase psr-1;JmjC domain-containing protein): involved in, IDA PMID:14645848; IGI with ced-7 PMID:14645848; IMP PMID:14645848; IGI with ced-1 PMID:25564762; 3 more
